# GOBP_GOLGI_LOCALIZATION

Organism: Homo sapiens
Source: MSigDB 2026.2.Hs, GO biological process

Golgi localization

Members (12):
ARHGAP21, YWHAZ, ARCN1, CDC42, STK25, COPG1, HOOK3, PDCD10, UVRAG, RIPOR1, NHERF1, TBCCD1

Exact source: GO:0051645
